vesicle-mediated transport
Bos taurus, Gene Ontology annotations

A cellular transport process in which transported substances are moved in membrane-bounded vesicles; transported substances are enclosed in the vesicle lumen or located in the vesicle membrane. The process begins with a step that directs a substance to the forming vesicle, and includes vesicle budding and coating. Vesicles are then targeted to, and fuse with, an acceptor membrane.

Identifier: GO:0016192
Synonyms: vesicle transport; vesicular transport
Parent terms: is a transport; is a cellular process
Child terms with annotated genes: exocytosis (123); receptor-mediated endocytosis (94); vesicle budding from membrane (41); vesicle fusion (59); endosome to lysosome transport (33); endosomal transport (169); vesicle cargo loading (16); SNARE complex disassembly (3); retrograde transport, plasma membrane to Golgi (1); transcytosis (8); late endosome to vacuole transport (13); Golgi vesicle transport (200); plasma membrane to endosome transport (6); multivesicular body sorting pathway (22); vesicle uncoating (7); vesicle-mediated cholesterol transport (7); lysosome to ER cholesterol transport (4); vesicle-mediated transport to the plasma membrane (94); neurotransmitter receptor transport postsynaptic membrane to endosome (1); vesicle-mediated transport in synapse (70); mitochondrion-derived vesicle mediated transport (1)
Aspect: biological process
Further genes annotated only to more specific terms: 508
Evidence codes: IBA biological aspect of ancestor; IEA electronic annotation; ISS sequence or structural similarity

Genes annotated directly (10):
- A0A3Q1M9Q8: involved in, IBA; IEA
- CRACR2A (calcium release activated channel regulator 2A): involved in, IBA; IEA
- JAGN1 (jagunal homolog 1): involved in, ISS; IBA; IEA
- KXD1 (KxDL motif containing 1): involved in, ISS
- RAB39B (RAB39B, member RAS oncogene family): involved in, ISS; IBA
- RAB44 (RAB44, member RAS oncogene family): involved in, IBA; IEA
- VAMP3 (vesicle associated membrane protein 3): involved in, IEA; ISS
- VAMP7 (vesicle associated membrane protein 7): involved in, IEA; ISS PMID:10888671
- YKT6 (YKT6 v-SNARE homolog): involved in, ISS
- ZFYVE27 (zinc finger FYVE-type containing 27): involved in, IEA; ISS; IBA

Genes annotated directly: involved in, IEA (156):
RAB38, WC-7, YIPF2, TRAPPC1, RIN2, PRICKLE1, COPB1, PRG4, STX5, HPS4, SNX17, CD44, RABGEF1, COPB2, MARCO, AP2A2, SPTBN2, VAMP1, STX1A, GGA2, GGA1, TBC1D14, OLR1, STX19, ILRUN,
CD320, MEGF6, RAB29, AP1G2, STX4, SPIRE1, E1B813, RAB32, RAB11FIP2, USO1, SCFD1, ILDR1, SFT2D2, AP3B2, COPA, TBC1D12, CSMD2, GOSR2, ENPP1, ENDOU, SCARF1, HCK, HPS1, AP1B1, LRP6,
SCARF2, CD163L1, EGFEM1, CLTB, G3N3C5, LRP10, STX3, STXBP3, AP2M1, GAPVD1, AP3B1, A0A3Q1MPW3, RAB37, AP2B1, LDLRAD1, STXBP1, SFT2D3, SPIRE2, VPS18, KIF16B, VPS11, TBC1D20, ACKR4, CNIH4, AP4B1,
STX7, VTN, CLTC, SCFD2, STAB1, LRRK2, VAMP5, TSNARE1, COPZ1, AP4M1, GOLT1B, FUZ, AP1G1, CUBN, STX10, STX16, CLTA, SEC22B, SSC5D, VAMP2, AP3M1, BET1, LRP3, STX12, AP3D1,
STX17, RABEP1, VPS39, COPG1, MON1A, STXBP2, RIN1, TRAPPC4, SFT2D1, AP1M1, CNIH1, RINL, AP1S3, YIPF1, AP3M2, ANXA6, TBC1D23, RIN3, AP1M2, LDLRAD3, GOLT1A, COPG2, MEGF11, CD163, A0AAA9RWJ6,
STX1B, GGA3, VPS53, TGFBRAP1, LYN, STX2, VPS9D1, VAMP4, INTU, VPS41, WC1, STBD1, POPDC1, VPS33A, LOC101905453, STX6, KIF3B, UVRAG, AP4E1, MON1B, VPS54, VAMP8, VPS4A, VTI1B, VPS13B,
A0AAA9SGM6, ENPP2, CNIH3, MEGF10, VTI1A, STX11

Genes annotated directly: involved in, IBA (52):
RAB30, RAB22A, ARFGEF3, RAB39A, RAB28, SYT1, PLEKHJ1, RAB5C, PSD, SYT8, KIF1C, ARFGEF1, ARL14, FBXO8, RAB2A, SYT15B, SPAG9, NECAP1, ARL5A, ARF2, RAB26, AP4S1, IFT27, ARL6, GDI2,
NECAP2, ARL1, SYT10, RAB4A, PSD4, ARL4A, RAB43, CYTH4, ARL4D, ARF1, CYTH3, ARF3, SYT17, SYT3, SYT12, ARL11, TMED8, GDI1, RAB42, RAB6B, TRIM23, RAB18, IQSEC3, RASEF, CHM,
TVP23C, CYTH2

Genes annotated directly: involved in, IEA; IBA (10):
AP1S1, AP1S2, AP2S1, AP3S1, AP3S2, ARF4, CCZ1, F1N380, VPS33B, VPS45
